Organism: Rattus norvegicus
Source: Gene Ontology annotations
Aspect: biological process
Evidence codes: IMP mutant phenotype; ISO sequence orthology

Genes annotated directly (3):
- Ccdc88a (coiled-coil and HOOK domain protein 88A): involved in, ISO
- Adcy6 (adenylate cyclase 6): involved in, IMP (occurs in hippocampal neuron; has input SNARE complex) PMID:21986494
- Ank3 (ankyrin 3): involved in, ISO

GO term: maintenance of protein location in plasma membrane
Any process in which a protein is maintained in a specific location in the plasma membrane, and is prevented from moving elsewhere.
Identifier: GO:0072660
Parent terms: is a maintenance of protein location in membrane; part of protein localization to plasma membrane
